regulation of innate immune response
Gallus gallus, Gene Ontology annotations

Any process that modulates the frequency, rate or extent of the innate immune response, the organism's first line of defense against infection.

Identifier: GO:0045088
Parent terms: is a regulation of response to biotic stimulus; is a regulation of defense response; is a regulation of response to external stimulus; is a regulation of immune response
Regulates: regulates innate immune response
Child terms with annotated genes: regulation of complement activation, lectin pathway (1); regulation of natural killer cell mediated immunity (14); regulation of complement activation, alternative pathway (1); positive regulation of innate immune response (137); negative regulation of innate immune response (38); regulation of respiratory burst involved in inflammatory response (1); regulation of response to type II interferon (8); regulation of type I interferon-mediated signaling pathway (20); regulation of pattern recognition receptor signaling pathway (107)
Aspect: biological process
Evidence codes: IBA biological aspect of ancestor; IEA electronic annotation; ISS sequence or structural similarity

Genes annotated directly (3):
- N4BP1 (NEDD4 binding protein 1): involved in, IEA; ISS
- PTPN22 (protein tyrosine phosphatase non-receptor type 22): involved in, IBA
- SAMHD1 (SAM and HD domain containing deoxynucleoside triphosphate triphosphohydrolase 1): involved in, ISS; IBA

Genes annotated directly: involved in, IEA (8):
- CASP8 (caspase 8)
- TIRAP (TIR domain containing adaptor protein)
- DHX58 (DExH-box helicase 58)
- APPL2 (adaptor protein, phosphotyrosine interacting with PH domain and leucine zipper 2)
- FGR (FGR proto-oncogene, Src family tyrosine kinase)
- A0A8V0XYT6
- IFI35 (interferon-induced protein 35)
- NFE2L2 (nuclear factor, erythroid 2 like 2)

Further genes annotated to more specific terms (222):
A0A8V0YZH6, A0A8V0ZF08, A0A8V0ZUP5, A0A8V0ZVA9, AARS2, ABHD17A, ABHD8, ADCY7, AKIRIN2, ALPK1, ANKRD17, AP1G1, AXL, BECN1, BIRC8, BRCC3, BTK, C1orf106, C1QBP, CACTIN, CADM1, CALHM6, CARD8, CASP6, CASR,
CCDC92, CD14, CD226, CD36, CDC37, CEP63, CGAS, CHUK, CLNK, CNOT7, CPTP, CRTAM, CSNK1A1, CYBA, DAB2IP, DDX41, DDX60, DHX33, DRD2, DTX4, EGFR, EIF2AK2, EIF4E2, ENPP3, ERBIN,
EREG, FADD, FAM120C, GFI1, GIGYF2, GLTSCR2, GPATCH3, GRAMD4, GRB2, HEXIM1, HMGB2, HSP90B1, HSPA8, HSPD1, IFIH1, IFNW1, IKBKE, IL12A, IL12B, INPP5D, IPO5, IRAK2, IRAK4, IRF1, IRF5,
IRF7, ITCH, KAT2A, KCNK13, LAMP1, LATS1, LATS2, LGR4, LOC101750739, LRRC19, LY96, LYAR, LYPLAL1, MAPKAPK2, MAPKAPK3, MARCHF5, MATR3, METTL3, MFHAS1, MIF, MUL1, MYD88, MYO1F, NEK7, NFKBIZ,
NLRC3, NLRC5, NLRX1, NOD1, NONO, NR1D1, NR1H3, OGT, OTOP1, OTU, OTUD4, P2RX7, PARP1, PARP9, PCBP2, PHB2, PIK3AP1, PIK3R1, PIK3R6, PIKFYVE, PIM1, PLD3, PLD4, PLSCR1, POLR3B,
POLR3F, PPP2CA, PPP2CB, PPT1, PRKCE, PRKD1, PRKDC, PRMT5, PSPC1, PTPN2, PTPN6, PTPRS, PUM2, RAB11FIP2, RASGRP1, RBM14, RBM47, RELA, RIOK3, RIPK2, RNF144A, RNF170, RNF34, RNF5, RPS6KA3,
RSAD2, S100A14, SARM1, SERPING1, SFN, SFPQ, SIN3A, SIRAL1, SLC15A4, SLC19A1, SMAD6, SMPDL3A, SMPDL3B, SMURF2, SQSTM1, SRC, STAT2, TAB1, TARBP2, TASL, TASLL2, TAX1BP1, TBK1, TF, TICAM1,
TLR15, TLR16, TLR17, TLR21, TLR2A, TLR2B, TLR3, TLR4, TLR5, TLR7, TMEM173, TNFAIP3, TNIP2, TNIP3, TOMM70, TRAF3IP3, TRAF6, TRAFD1, TREM2, TRIL, TRIM25, TRIM3, TRIM32, TRIM65, TSPAN6,
TTLL12, TXK, UBE2K, UBQLN1, UFD1, UNC93B1, USP38, WDFY1, XRCC5, YTHDF2, YTHDF3, YWHAE, YWHAZ, ZAP1, ZDHHC1, ZDHHC12, ZDHHC18, ZDHHC4, ZDHHC5, ZDHHC9, ZNFX1, ZNRF1
